# glutathione peroxidase activity

Organism: Escherichia coli K-12
Source: Gene Ontology annotations
Aspect: molecular function
Evidence codes: IDA direct assay; IEA electronic annotation

Catalysis of the reaction: 2 glutathione + H2O2 = oxidized glutathione + 2 H2O.

Genes annotated directly (1):
- btuE (thioredoxin/glutathione peroxidase BtuE): enables, IDA PMID:20621065; IEA

Identifier: GO:0004602
Parent terms: is a peroxidase activity
